Organism: Candida parapsilosis CDC317
Source: Gene Ontology annotations
Aspect: biological process
Evidence codes: IEA electronic annotation

Genes annotated directly (3):
- BMH1 (14-3-3 family protein): acts upstream of or within, IEA
- HTA2 (histone H2A): acts upstream of or within, IEA
- MEC1 (protein kinase): acts upstream of or within, IEA

GO term: mitotic G2 DNA damage checkpoint signaling
A mitotic cell cycle checkpoint that detects and negatively regulates progression through the G2/M transition of the cell cycle in response to DNA damage.
Identifier: GO:0007095
Synonyms: G2/M transition DNA damage checkpoint; mitotic cell cycle G2/M transition DNA damage checkpoint; mitotic G2 DNA damage checkpoint; signal transduction involved in G2 DNA damage checkpoint; signal transduction involved in G2/M transition DNA damage checkpoint; signal transduction involved in mitotic G2 DNA damage checkpoint
Parent terms: is a mitotic DNA damage checkpoint signaling; is a mitotic G2/M transition checkpoint
